GO term: phospholipid scramblase activity
Species: Rattus norvegicus
Database: Gene Ontology annotations
Description: Catalysis of the movement of phospholipids from one membrane bilayer leaflet to the other, by an ATP-independent mechanism.
Identifier: GO:0017128
Parent terms: is a intramembrane lipid carrier activity
Aspect: molecular function
Evidence codes: IBA biological aspect of ancestor; IDA direct assay; IEA electronic annotation; ISO sequence orthology; ISS sequence or structural similarity

Genes annotated directly (13):
- Plscr1 (phospholipid scramblase 1): enables, IEA; ISS; IBA; ISO
- Plscr3 (phospholipid scramblase 3): enables, IDA PMID:29171872; IEA; IBA; ISO
- Plscr2 (phospholipid scramblase 2): enables, IEA
- Clptm1l (CLPTM1-like): enables, IEA; ISO
- Atg9a (autophagy related 9A): enables, ISS (has input 1,2-diacyl-sn-glycero-3-phosphocholine; has input 3-sn-phosphatidyl-L-serine(1-); has input 1,2-diacyl-sn-glycero-3-phosphoethanolamine zwitterion; part of phospholipid translocation; positively regulates autophagosome assembly); ISS (has input 1,2-diacyl-sn-glycero-3-phosphocholine; has input 1,2-diacyl-sn-glycero-3-phosphoethanolamine zwitterion; has input 3-sn-phosphatidyl-L-serine(1-); positively regulates autophagosome assembly; part of phospholipid translocation); IBA; ISO
- Serinc5 (serine incorporator 5): enables, ISS; ISO
- Tmem41b (transmembrane protein 41B): enables, ISS (has input 1,2-diacyl-sn-glycero-3-phosphocholine; has input 1,2-diacyl-sn-glycero-3-phosphoethanolamine zwitterion; positively regulates autophagosome assembly; part of phospholipid translocation); ISS (has input 1,2-diacyl-sn-glycero-3-phosphocholine; part of phospholipid translocation; occurs in endoplasmic reticulum membrane; occurs in endomembrane system); ISS (part of phospholipid translocation; has input 1,2-diacyl-sn-glycero-3-phosphocholine; has input 3-sn-phosphatidyl-L-serine(1-); has input 1,2-diacyl-sn-glycero-3-phosphoethanolamine zwitterion; has input cholesterol); IEA; 1 more
- Plscr4 (phospholipid scramblase 4): enables, IEA; ISO
- Vmp1 (vacuole membrane protein 1): enables, ISS (has input 1,2-diacyl-sn-glycero-3-phosphocholine; has input 1,2-diacyl-sn-glycero-3-phosphoethanolamine zwitterion; part of phospholipid translocation; positively regulates autophagosome assembly); IBA; ISO
- Atg9b (autophagy related 9B): enables, IBA
- Serinc2 (serine incorporator 2): enables, IEA; ISO
- Plscr1l1 (phospholipid scramblase 1 like 1): enables, IEA; IBA
- Plscr5 (phospholipid scramblase family, member 5): enables, IEA; IBA

Genes annotated directly: enables, IBA; IEA; ISO (4):
Ano9, Ano7, Ano6, Ano3

Genes annotated directly: enables, ISO (7):
- Ano4 (anoctamin 4)
- Serinc3 (serine incorporator 3)
- Tmem63b (transmembrane protein 63B)
- Vdac2 (voltage-dependent anion channel 2)
- Xkr4 (XK related 4)
- Xkr8 (XK related 8)
- Xkr9 (XK related 9)

Shown not to apply (2):
- Tmem63a (transmembrane protein 63a): enables, ISO
- Tmem63c (transmembrane protein 63c): enables, ISO
